# Golgi cis cisterna (GO:0000137)

Organism: Drosophila melanogaster
Source: FlyEnrichr library GO Cellular Component 2018
Set type: genes annotated to a Gene Ontology cellular component

Genes (10):
CG9590, garz, Glg1, GM130, Gmap, lva, opm, Papst2, sfl, Tango1
